Organism: Homo sapiens
Source: DoRothEA, low-confidence levels D and E
Confidence scale: A (highest, curated) to E (lowest, predicted from motifs or co-expression)

Confidence E, positive mode of regulation (631):
AP1B1 MARCHF9 FMO1 TSHZ2 GOLGA4 ZNF652 ROBO2 ERICH3 KCNT2 POU2F1 SEPHS1 STAU2 GLT8D2 CARD8 PRRT2 LAIR1 DLG4 OR5H15 SPOCK3 GIP CKMT1B LRRC66 SEPTIN4 RECK OR5H1
SLFN12 MAPK10 OAZ3 KRTAP10-8 UBR4 SRBD1 KLHL3 NIPAL2 TRANK1 SLC1A7 NFATC4 RAB3GAP1 CHD7 SMR3A PTPN11 CPNE4 DOCK7 SGPP1 MICAL1 PPM1M NAALAD2 HIPK1 NT5C1B-RDH14 PSTPIP1 NGLY1
CENPH CLSTN3 WDR86 OR6K3 TMEM9 TDRD10 EIF2AK4 MYO3B ASB2 FAXDC2 ABRA NCAPD2 CCDC81 SLC25A42 BZW2 CPNE1 CARMIL2 OR2A1 GSTK1 ZBTB45 PAPLN NF1 MSTO1 ADD3 GCM1
SEC31B RAPGEF6 TBC1D31 STAT2 GIMAP2 LAIR2 NCK1 SLC15A3 PSMB1 HOXB6 TFEB ADPGK ARHGEF25 CLCN5 ADAMTS10 BCL2L13 TMEM126A ETFA SEZ6L2 GZMK SRRM3 NKX2-1 MEX3B PBRM1 GC
UBA1 MAPK12 PMEPA1 MYOM3 RFTN2 TAOK2 OSCP1 HOXA4 IFFO1 FBXO44 EFEMP2 SOX13 HESX1 SCN11A ABCA10 EGFL8 ZNF382 NTM RNF32 TMEM200B NOL4L TMCO4 IRF9 SMG1 SLC20A2
SERPINI2 HEG1 KCND1 EPM2A ARHGEF17 SCNN1D KIF5B THAP7 GPR162 MID2 CRACR2B SPAG6 SCIMP SRGAP2 PLEKHG5 CYTH3 MTHFD2L TNFRSF14 ADCY4 ZNF608 PTPRR DNAJC21 TCF4 PSMD4 SMO
ROBO3 NOP14 CXorf51B GDPD3 BTN3A3 PTPRN2 TRIM17 HOXB7 RNF43 SERPINB9 MLLT6 RRM1 CLDN23 CROCC COXFA4L2 CIITA ASB14 SYNGAP1 CADM3 MXRA8 DIPK2B GNAS ACRV1 CZIB VIP
SEC13 FRZB IL19 ANKRD13D EID3 OTX2 ARHGEF28 CST5 PSMD10 EQTN RAG1 DAPK1 KCTD7 CCDC88C SLC25A27 PSAT1 OSBPL7 FMNL3 OBSCN SI LIX1 CCDC152 TRIM49C PTDSS1 MROH7
GNB3 MBNL2 HRNR MS4A4A MAP3K12 DZANK1 CAPN3 SLC7A13 SLC35F4 C1orf87 TBKBP1 SUN3 GALNT16 SYNE2 SLC22A1 TAS2R7 CSGALNACT1 AP1G2 DOCK2 CD9 STAMBP ATP1B2 XAF1 CKMT1A SMR3B
NUP214 MAP4K2 MOBP SPMIP8 AIMP1 TMEM94 SAMD9L S100B C1QTNF6 PIWIL2 CCL8 PICALM FAABTP IPO11 C20orf96 ERC2 DIXDC1 CER1 SHROOM1 EGFLAM HOOK1 FHL1 PNMA8B NTRK2 SLC46A3
PITPNC1 IMPG2 TNRC6A MAK OPA3 PRSS50 IQSEC1 NAA40 PRRT1 PLEKHH2 KLRB1 PPEF1 HOXA3 TMEM240 HMOX2 USHBP1 NYAP1 TBC1D3L ZNF415 SHB SCTR ZNF304 FBXO7 TMEM39B SLC1A6
RNF216 KLHL33 FAM186B ZNF540 DTX3 ALOX12 NLRP13 LOXL3 STING1 JAM2 ZNF672 ABCA9 SGK2 PGR MROH6 TLE4 CRB1 NAV2 PC ADGRL1 RAPGEF3 ABTB3 COMMD8 APOM TRIML2
GOLGA6L10 MYBBP1A CCR5 PURG TECPR1 NLGN2 ARHGAP25 TXK DDX42 PCDH11X HOXB5 TMEM69 FAS SAP30BP TRIQK ELP1 CEP135 DENND2A TRIM49 DGKE MARVELD1 KIAA1755 KIAA1614 ADGRB1 SHANK3
BST2 MTIF3 YME1L1 HACE1 SLFN13 SRSF5 C12orf42 GRIA2 POU5F1B BEND7 IL22RA1 GDF11 NTNG1 HEPH NTAN1 KRT10-AS1 MED19 UBAC2 TAGLN3 TIAM2 NYNRIN COLGALT2 MYH7B MS4A14 RUNX1T1
KLF8 GAB3 ZNF571 FOXP1 ZFP64 CD34 MRPL51 SMAP2 CFAP91 SUN5 NPR2 ADGRG2 CDH10 RLN2 PRODH IPCEF1 BRINP2 ABCD4 DPEP2 ZSCAN9 COL5A1 EPOR PRCD KCTD6 PLXDC1
MTMR2 TAFAZZIN INPPL1 NQO2 ARL10 DCBLD1 ZMPSTE24 CLIP3 H2AP GLIS3 KIF3A ENY2 TLCD4 KLHL31 TAS2R3 PLN STK32C SCN9A MYCBP2 ZNF132 MGST1 MGAM SLFN12L TRAF5 GLYCTK
SAMD7 PROCA1 SGSH SLITRK5 NR1H3 ATL3 SALL4 TMEM273 NSA2 LARS1 PDGFRB TNFRSF9 KCTD10 GDPD5 ZNF546 RHOJ MUSK TAS2R1 APOBEC3D DDX17 NR1D1 DOC2A INTS3 REM1 C22orf23
PBX2 DIO2 TRAF1 GPSM1 ART4 SORT1 GPR161 CCM2L VSTM4 GIMAP1 SLC17A1 GMEB1 TAS2R14 HOXA5 TBC1D3H TMEM45B SGK1 PRKAR1A CYP2B6 TUBG2 ABCA6 MVB12B PLEKHF1 CENPT TUT7
CTSE VTCN1 ZNF853 PSMG1 NHSL3 CNTROB CPEB1 GABBR1 RPS25 KIF20B CAPN11 SRM LGI4 CSNK1A1 IRF4 CPT1C OLFM3 PACS2 CHSY1 SND1 HOXC4 THAP5 YPEL4 PLCG1 DPP10
CRYGS CNMD CCDC181 USP6 NEIL1 EGLN2 AKAP9 ST6GALNAC6 NEB SULT1C4 ATP6V1B1 ANXA2R TMEM185A MS4A3 RBMS2 TMEM106A NOTCH4 FAM177B PCED1B PYROXD2 RASL12 PAM DORIP1 GUCY2C RECQL5
USP9Y COL17A1 TBC1D3F CLEC9A SNED1 GLIS2 RTN1 STARD9 REX1BD KANK1 FRRS1 WHRN GREB1 GOLGA6L4 RNF215 ISYNA1 GCC1 TGM1 LPCAT4 COA1 PCDH18 RSPH3 RIMKLB NAT2 RAPGEF4
TMPRSS3 USP11 HIGD2A PLA2G2E WIPF2 CDHR1 CFAP65 SEL1L TMEM74B ZBTB46 FAM162B PYHIN1 RGMA MITF GOLM1 MYO15B PEAR1 NPDC1 DAW1 FBXO30 SPMIP2 PTPN12 KRTAP22-1 TBC1D10A PLXNB1
RABGAP1L CPXM2 RALGAPB NUMB HOXA2 TBC1D2B CEP350 LPAR6 MLXIP CCDC88B TMEM263 EML5 PTK7 NLRP1 RHOBTB1 KLHL14 TNFRSF25 PRDM8 PDE4A VASH1 DNMT3A RPS6KC1 HOXB2 CYP4F12 ADCY7
PHF19 NRBP1 ADAM33 CACNB3 OR10X1 MORN5 ZFHX3 B3GALNT1 SYNE1 ADGRA2 SLC6A7 DFFB RHOH GPBP1 CLINT1 BLK ELMO1 CCNB1IP1 MICB ANKS4B MAPK15 BBS1 BMPR1B STK26 THSD7B
NEK3 ATP7B RUFY3 RGS11 PRSS3 CLEC2D SEMA6C AHR FRMD7 ADAMTS17 LPAR5 CNTNAP3B FRYL TRMT2B ZBTB7C IL38 TMEM44 CHD3 RAB27A JTB ARAP3 PLA2R1 GPM6B MACROD2 HOXB4
OR5M9 ACSM4 KLRF1 SH3PXD2A EZH1 QTRT2

Transcription factor: HOXB3 (homeobox B3)
